Structure: lacrimal gland bud
Species: Mus musculus
Database: Alliance of Genome Resources curated wild-type expression
Identifier: EMAPA:35464
Parent terms: part of eye
Aspect: anatomical structure

Genes expressed here (8):
- Adamts18 (ADAM metallopeptidase with thrombospondin type 1 motif 18): (TS23, RNA in situ) PMID:35240198; (TS22, RNA in situ) PMID:35240198
- Akt1 (Akt serine/threonine kinase 1): (TS23, immunohistochemistry) PMID:28511845
- Cdh1 (cadherin 1): (TS23, immunohistochemistry) PMID:28511845
- Mapk1 (mitogen-activated protein kinase 1): (TS23, immunohistochemistry) PMID:28511845
- Mapk3 (mitogen-activated protein kinase 3): (TS23, immunohistochemistry) PMID:28511845
- Mir205 (microRNA 205): (TS22, knock-in reporter) PMID:28511845; (TS23, knock-in reporter) PMID:28511845
- Mki67 (antigen identified by monoclonal antibody Ki 67): (TS23, immunohistochemistry) PMID:28511845
- Prrx2 (paired related homeobox 2): (TS22, RNA in situ) PMID:1680375
